Compound: (+)-WAY 100135
Species: Homo sapiens
Database: Probes & Drugs

Targets (18):
- ADRA1A (adrenoceptor alpha 1A): biochemical pActivity 5.88
- ADRA1B (adrenoceptor alpha 1B): biochemical pActivity 5.88
- ADRA1D (adrenoceptor alpha 1D): biochemical pActivity 5.88
- ALDH1A1 (aldehyde dehydrogenase 1 family member A1): biochemical pActivity 4.6
- ALOX15 (arachidonate 15-lipoxygenase): biochemical pActivity 4.8
- CYP1A2 (cytochrome P450 family 1 subfamily A member 2): biochemical pActivity 6.2
- CYP2D6 (cytochrome P450 family 2 subfamily D member 6 (gene/pseudogene)): biochemical pActivity 4.7
- CYP3A4 (cytochrome P450 family 3 subfamily A member 4): biochemical pActivity 6.1
- DRD2 (dopamine receptor D2): biochemical pActivity 6.58
- HSD17B10 (hydroxysteroid 17-beta dehydrogenase 10): biochemical pActivity 4.4
- HTR1A (5-hydroxytryptamine receptor 1A): biochemical pActivity 8.9; cellular pActivity 7.77
- HTR1B (5-hydroxytryptamine receptor 1B): antagonist; biochemical pActivity 5.8
- HTR1D (5-hydroxytryptamine receptor 1D): antagonist; biochemical pActivity 7.6
- HTR2A (5-hydroxytryptamine receptor 2A): biochemical pActivity 5.86
- HTR2B (5-hydroxytryptamine receptor 2B): biochemical pActivity 5.86
- HTR2C (5-hydroxytryptamine receptor 2C): biochemical pActivity 5.86
- KDM4E (lysine demethylase 4E): biochemical pActivity 4.7
- LEF: biochemical pActivity 4.9
